# hemophagocytic lymphohistiocytosis

Organism: Homo sapiens
Source: Harmonizome dataset DISEASES Text-mining Gene-Disease Association Evidence Scores
Set type: disease
Association: gene-disease associations from automated text-mining of biomedical literature
Measurement: association by text-mining

A lymphatic system disease that is characterized by an expansion of the monocyte-macrophage population and intense hemophagocytosis. It can occur de novo, but more often occurs in the setting of another disorder, usually an infection or a malignancy. A clinical picture of fever, hepatosplenomegaly, lymphadenopathy and peripheral pancytopenia. The morphologic hallmark of this syndrome is the phagocytosis of hematopoietic elements by morphologically normal macrophages. (Human Disease Ontology, DOID_0050120)

Genes (165):
UNC13D, STX11, PRF1, STXBP2, RAB27A, FHL2, FTL, FTH1, SH2D1A, PDSS1, LYST, IL2RA, AHSG, NCAM1, UNC13B, XIAP, IVL, GZMB, RAB17, TIA1, VTI1B, MYO5A, EXOSC8, RAB20, RAB37,
PDLIM7, CD5, NUP153, AP3B1, RAB28, RAB6A, TNF, CD4, RAB10, NSF, LACTB2, RAB18, AARSD1, CD68, IL6, LAMP1, KRAS, EIF2S3, CD163, NRAS, SNAP23, STXBP1, MLPH, CRP, SYTL5,
RAB2A, CD34, RAB11A, MLH1, NAAA, RAB5A, HRAS, APLF, IL2, RAB23, GOT1, STX7, SKIC3, IL1RN, FBXO3, FGFBP2, CD19, OR10A4, VAMP8, GOT2, HPR, IL18, UBASH3B, MAGT1, CORO1A,
CDH9, POLR3B, HP, SKIC2, SLAMF1, MSTO1, MUC6, PFKP, RAB3A, GLIS2, SP110, PRB2, TRIM46, CD7, PDZK1IP1, SCG2, IRF6, RPE, ITK, IL1B, IL18BP, B2M, TRIM33, STXBP3, STX3,
TP63, RAB8A, WNT10A, GNLY, U2AF2, RAB4A, STX6, UNC13A, B3GAT1, PTPRC, ARSI, MAPK1IP1L, TCF3, TNFRSF1B, SLC7A7, CD84, F3, ZBTB32, FBXO2, MIXL1, CXCL9, GZMA, RELT, CDKN2A, ATF5,
USE1, ALK, SPOP, ARL6IP5, MUC2, TNFRSF1A, U2AF1, HLA-C, FAM131C, ALB, TP53, CD52, VASH1, MLLT10, CD79A, TMEM245, ALDOC, CD1A, CXCL10, RAB25, ASRGL1, THBD, CSF2, LYZ, STX4,
COL14A1, PDXP, LGMN, SHD, CX3CL1, PARD6A, HPX, MSH2, MIR27B, WRAP73, KRT20, SRGN, ARF6, INSC, ALDOB
